Set: PMC9538974-JCB 202111137 TableS3.xlsx-AD16 EX527 Down Genes GO BP-Unnamed 89
Species: Homo sapiens
Database: Enrichr library Rummagene signatures
Study: PMC9538974
Set type: gene sets mined from supplementary tables of open-access papers
Resource: https://rummagene.com/

Labelled down (19):
TXNIP NDUFS2 FKBP1C RASL11B CPE RFLNA FABP5P3 ADGRB1 ACVR1C MOGAT1 ECHDC1 PIGK ANGPT4 THY1 FABP5 FKBP1A CTHRC1 PKP2 PLAUR
